# PMC12464728-HSR2-8-e71283-s008.pdf-362-SRCAP_SRCAP

Organism: Homo sapiens
Source: Harmonizome dataset Rummagene Transcription Factor Associations 2026
Set type: transcription factor
Association: gene-transcription factor associations from automated text-mining of biomedical literature
Measurement: association by text-mining

Genes (46):
- GRHL2 (grainyhead like transcription factor 2)
- ARID3C (AT-rich interaction domain 3C)
- DLX4 (distal-less homeobox 4)
- ZSCAN4 (zinc finger and SCAN domain containing 4)
- MAZ (MYC associated zinc finger protein)
- ZBTB14 (zinc finger and BTB domain containing 14)
- RFX2 (regulatory factor X2)
- SOX17 (SRY-box transcription factor 17)
- TFDP1 (transcription factor Dp-1)
- ZNF584 (zinc finger protein 584)
- ZNF202 (zinc finger protein 202)
- ZNF568 (zinc finger protein 568)
- HOXA11 (homeobox A11)
- LMX1B (LIM homeobox transcription factor 1 beta)
- LBX2 (ladybird homeobox 2)
- DUX4 (double homeobox 4)
- NEUROD2 (neuronal differentiation 2)
- ZSCAN21 (zinc finger and SCAN domain containing 21)
- HOXA10 (homeobox A10)
- ZNF804B (zinc finger protein 804B)
- ZNF468 (zinc finger protein 468)
- ZNF785 (zinc finger protein 785)
- TBP (TATA-box binding protein)
- ZNF74 (zinc finger protein 74)
- ZNF70 (zinc finger protein 70)
- ZNF843 (zinc finger protein 843)
- ZNF20 (zinc finger protein 20)
- NCOA1 (nuclear receptor coactivator 1)
- ELF3 (E74 like ETS transcription factor 3)
- SMYD3 (SET and MYND domain containing 3)
- KLF7 (KLF transcription factor 7)
- PDX1 (pancreatic and duodenal homeobox 1)
- PIN1 (peptidylprolyl cis/trans isomerase, NIMA-interacting 1)
- ZNF705B (zinc finger protein 705B)
- FOXM1 (forkhead box M1)
- ZNF592 (zinc finger protein 592)
- ZNF510 (zinc finger protein 510)
- ZKSCAN4 (zinc finger with KRAB and SCAN domains 4)
- NFE2L3 (NFE2 like bZIP transcription factor 3)
- ZZZ3 (zinc finger ZZ-type containing 3)
- ZNF324B (zinc finger protein 324B)
- HOXA5 (homeobox A5)
- ZNF160 (zinc finger protein 160)
- PRDM4 (PR/SET domain 4)
- GRHL3 (grainyhead like transcription factor 3)
- HSFX1 (heat shock transcription factor family, X-linked 1)

Study: PMC12464728
